MUTYH
Homo sapiens, miEAA, miRTarBase mature

microRNAs (5):
- hsa-miR-1266-5p
- hsa-miR-3664-3p
- hsa-miR-4320
- hsa-miR-4518
- hsa-miR-4637
